# negative regulation of fat cell proliferation

Organism: Homo sapiens
Source: Gene Ontology annotations
Aspect: biological process
Evidence codes: IEA electronic annotation; ISS sequence or structural similarity; NAS non-traceable author statement

Any process that stops or decreases the rate or extent of fat cell proliferation.

Genes annotated directly (8):
- IL6ST (interleukin 6 cytokine family signal transducer): involved in, NAS PMID:31980524
- IL6R (interleukin 6 receptor): involved in, NAS PMID:31980524
- IL6 (interleukin 6): involved in, NAS PMID:31980524
- E2F1 (E2F transcription factor 1): involved in, ISS; IEA
- PER2 (period circadian regulator 2): involved in, ISS
- TFDP1 (transcription factor Dp-1): involved in, ISS; IEA
- E2F3 (E2F transcription factor 3): involved in, ISS; IEA
- TREM2 (triggering receptor expressed on myeloid cells 2): involved in, ISS (occurs in visceral abdominal adipose tissue); IEA

Complexes and other annotated entities (1):
- Interleukin-6 sIL6R-mIL6ST receptor-ligand trans-signalling complex: involved in, NAS PMID:31980524

Further genes annotated to more specific terms (1):
OVOL2

Identifier: GO:0070345
Synonyms: down regulation of fat cell proliferation; down-regulation of fat cell proliferation; downregulation of fat cell proliferation; negative regulation of adipocyte proliferation; negative regulation of adipose cell proliferation
Parent terms: is a negative regulation of cell population proliferation; is a regulation of fat cell proliferation
Regulates: negatively regulates fat cell proliferation
Child terms with annotated genes: negative regulation of white fat cell proliferation (1)
